Gene list: Congenital omphalocele
Species: Homo sapiens
Database: Enrichr library DisGeNET
Set type: genes associated with a disease
Resource: https://www.disgenet.org

Genes (39):
AFP, BHMT, CD320, CD96, CDKN1C, CEP120, CHRNA7, CHUK, COL11A1, FGFR1, FLNA, FLNB, FREM1, GDF11, GJB2, GPC3, GPC4, H19, H19-ICR, HYLS1, IGF2, IH, KCNQ1, KCNQ1OT1, LBR,
LRP1, LRP2, MASP1, MKS1, MTHFR, NFIX, NSD1, PCSK5, PLOD1, PORCN, RAB23, TCN2, THRA, TSHB
